GO term: N-acetyl-beta-glucosaminyl-derivative 4-beta-N-acetylgalactosaminyltransferase activity
Species: Drosophila melanogaster
Database: Gene Ontology annotations
Description: Catalysis of the reaction: an N-acetyl-beta-D-glucosaminyl derivative + UDP-N-acetyl-alpha-D-galactosamine = an N-acetyl-beta-D-galactosaminyl-(1->4)-N-acetyl-beta-D-glucosaminyl derivative + UDP + H+.
Identifier: GO:0033842
Synonyms: N-acetyl-beta-glucosaminyl-glycoprotein 4-beta-N-acetylgalactosaminyltransferase activity
Parent terms: is a acetylgalactosaminyltransferase activity
Aspect: molecular function
Evidence codes: EXP inferred from experiment; IBA biological aspect of ancestor; IDA direct assay; IEA electronic annotation

Genes annotated directly (2):
- beta4GalNAcTA (beta1,4-N-acetylgalactosaminyltransferase A): enables, EXP PMID:15563714; IDA PMID:17498683; IDA PMID:19139268; IEA; 1 more
- beta4GalNAcTB (beta1,4-N-acetylgalactosaminyltransferase B): enables, EXP PMID:15563714; IDA PMID:17498683; IDA PMID:19139268; IEA; 1 more
